Organism: Homo sapiens
Source: Gene Ontology annotations
Aspect: molecular function
Evidence codes: TAS traceable author statement

Genes annotated directly (1):
- APP (amyloid beta precursor protein): enables, TAS PMID:22500019

GO term: amylin binding
Binding to amylin.
Identifier: GO:0097645
Parent terms: is a calcitonin family binding
